# Epigenetic Regulation of Gene Expression (GO:0040029)

Organism: Homo sapiens
Source: Enrichr library GO Biological Process 2026
Set type: genes annotated to a Gene Ontology biological process
Resource: http://www.geneontology.org/

Genes (74):
TASOR, GPX1, EPC1, DNMT3L, DCAF16, CUL4A, RBX1, RNF168, SUV39H2, CHEK1, NAP1L2, BRCA1, HEMK2, MTA1, CREBZF, CUL4B, ZNF335, SMYD5, HDAC5, DDB1, HDAC4, ALKBH4, MPHOSPH8, MTF2, BMI1,
CTCF, HDAC3, PHF19, SAMD7, APP, KMT2E, HDAC1, MACROH2A1, SDR16C5, MACROH2A2, METTL4, TFAP2C, RNF8, ALKBH1, MSL2, ING2, EHMT2, PPM1D, IFI16, H3C1, TRIM27, DCAF8, EZH2, SIRT2, UHRF1,
EZHIP, KDM1A, PPHLN1, EHMT1, HDAC6, HDAC9, SIRT6, GLMN, METTL23, HIPK2, CGGBP1, PHF1, RNF2, HDAC11, TRIM37, H1-8, PCID2, RIF1, HDAC7, DCAF13, TASOR2, ZCWPW1, TDG, PHB1
